SYT8 (Homo sapiens): relations recorded in MSigDB transcription factor motif sets

SYT8 has its expression controlled by JUN; NF1; TCF3; TEAD1.